# TRIFLUPERIDOL

Organism: Homo sapiens
Source: Probes & Drugs

Targets (16):
- FTL (ferritin light chain): biochemical pActivity 4.65
- EBP (EBP cholestenol delta-isomerase): biochemical pActivity 6.78
- TP53 (tumor protein p53): biochemical pActivity 4.8
- THPO (thrombopoietin): biochemical pActivity 4.9
- PMP22 (peripheral myelin protein 22): biochemical pActivity 4.37
- KCNH6 (potassium voltage-gated channel subfamily H member 6): biochemical pActivity 9.82
- CHRM1 (cholinergic receptor muscarinic 1): biochemical pActivity 4.75
- CYP2D6 (cytochrome P450 family 2 subfamily D member 6 (gene/pseudogene)): biochemical pActivity 6.3
- KDM4E (lysine demethylase 4E): biochemical pActivity 5.2
- AMPC: biochemical pActivity 5.55
- MTOR (mechanistic target of rapamycin kinase): cellular pActivity 4.86
- ABCB11 (ATP binding cassette subfamily B member 11): biochemical pActivity 4.71
- SIGMAR1 (sigma receptor chaperone 1): biochemical pActivity 9.08
- CYP3A4 (cytochrome P450 family 3 subfamily A member 4): biochemical pActivity 7.4
- CMA1 (chymase 1): modulator
- PKM (pyruvate kinase M1/2): biochemical pActivity 8.3
